# Polycystic Lipomembranous Osteodysplasia with Sclerosing Leukoencephaly

Organism: Homo sapiens
Source: Rat Genome Database disease ontology annotations
Evidence codes: IAGP association of genotype and phenotype

Genes annotated directly (1):
- TYROBP (transmembrane immune signaling adaptor TYROBP): IAGP from ClinVar

Further genes annotated to more specific terms (1):
TREM2

Identifier: DOID:9009089
Parent terms: is a autosomal recessive disease; is a osteochondrodysplasia; is a lipodystrophy
Child terms with annotated genes: Nasu-Hakola disease (2); Polycystic Lipomembranous Osteodysplasia with Sclerosing Leukoencephalopathy 2 (1)
